GTPase inhibitor activity (GO:0005095)
Homo sapiens, miEAA, GO Annotations indirect mature

microRNAs (245):
hsa-miR-8083, hsa-miR-873-5p, hsa-miR-1910-5p, hsa-let-7f-5p, hsa-miR-19a-3p, hsa-miR-548e-5p, hsa-miR-33a-3p, hsa-miR-6851-5p, hsa-miR-204-3p, hsa-miR-31-5p, hsa-miR-1260b, hsa-miR-342-5p, hsa-miR-222-3p, hsa-miR-4533, hsa-miR-3074-3p, hsa-miR-1321, hsa-miR-214-3p, hsa-miR-548an, hsa-miR-1227-3p, hsa-miR-136-3p, hsa-miR-421, hsa-miR-3190-5p, hsa-miR-5011-5p, hsa-miR-455-5p, hsa-miR-124-3p,
hsa-miR-4731-3p, hsa-miR-29a-3p, hsa-miR-3163, hsa-miR-4703-5p, hsa-miR-3150a-3p, hsa-miR-4766-3p, hsa-miR-506-5p, hsa-miR-7843-5p, hsa-miR-4728-3p, hsa-miR-3162-5p, hsa-miR-2467-3p, hsa-let-7c-5p, hsa-miR-3619-5p, hsa-miR-5703, hsa-miR-4434, hsa-miR-3116, hsa-miR-196a-5p, hsa-miR-92a-1-5p, hsa-miR-5589-5p, hsa-miR-548u, hsa-miR-4282, hsa-miR-3609, hsa-miR-215-5p, hsa-miR-142-3p, hsa-miR-218-5p,
hsa-miR-5010-3p, hsa-miR-4476, hsa-miR-5571-3p, hsa-miR-4436b-3p, hsa-miR-1225-3p, hsa-miR-92a-2-5p, hsa-miR-190a-3p, hsa-miR-338-3p, hsa-miR-219b-5p, hsa-miR-181c-5p, hsa-miR-6842-5p, hsa-miR-6501-3p, hsa-miR-320b, hsa-miR-4701-5p, hsa-miR-29b-3p, hsa-let-7e-3p, hsa-miR-6879-5p, hsa-miR-32-5p, hsa-miR-335-5p, hsa-miR-4484, hsa-miR-500b-3p, hsa-miR-3908, hsa-miR-374b-3p, hsa-miR-6768-3p, hsa-miR-7847-3p,
hsa-miR-6785-5p, hsa-miR-4646-5p, hsa-miR-4643, hsa-miR-181a-5p, hsa-miR-324-3p, hsa-miR-4286, hsa-miR-7110-5p, hsa-miR-6512-3p, hsa-miR-4801, hsa-miR-1306-5p, hsa-miR-549a-3p, hsa-miR-629-5p, hsa-miR-410-3p, hsa-miR-668-5p, hsa-miR-92a-3p, hsa-miR-7161-5p, hsa-miR-6763-5p, hsa-miR-4735-5p, hsa-miR-200a-3p, hsa-miR-6827-3p, hsa-miR-181b-5p, hsa-miR-208b-3p, hsa-miR-3678-3p, hsa-miR-24-3p, hsa-miR-4485-5p,
hsa-miR-939-5p, hsa-miR-769-5p, hsa-miR-320a-3p, hsa-miR-95-5p, hsa-miR-149-3p, hsa-miR-5196-5p, hsa-miR-2909, hsa-miR-6891-5p, hsa-miR-6825-5p, hsa-miR-3617-5p, hsa-miR-4756-5p, hsa-miR-544a, hsa-miR-8485, hsa-miR-761, hsa-miR-3663-3p, hsa-miR-765, hsa-miR-4719, hsa-miR-1296-5p, hsa-miR-877-5p, hsa-miR-484, hsa-miR-132-5p, hsa-miR-4254, hsa-miR-6787-3p, hsa-miR-548s, hsa-miR-3065-5p,
hsa-miR-3942-5p, hsa-miR-3175, hsa-miR-324-5p, hsa-miR-499a-5p, hsa-miR-7-1-3p, hsa-miR-641, hsa-miR-19b-3p, hsa-miR-6807-5p, hsa-miR-4715-3p, hsa-miR-4716-5p, hsa-miR-6760-5p, hsa-miR-122b-5p, hsa-miR-4786-5p, hsa-miR-520g-3p, hsa-miR-6732-5p, hsa-miR-6883-5p, hsa-miR-4779, hsa-miR-6864-3p, hsa-miR-192-5p, hsa-miR-6817-3p, hsa-miR-9-5p, hsa-let-7i-5p, hsa-miR-210-3p, hsa-miR-520h, hsa-miR-675-3p,
hsa-miR-6735-5p, hsa-miR-1248, hsa-miR-3689d, hsa-miR-3692-3p, hsa-miR-145-5p, hsa-miR-1343-5p, hsa-miR-34a-5p, hsa-miR-15b-5p, hsa-miR-29c-3p, hsa-miR-548ah-5p, hsa-miR-1-3p, hsa-miR-15a-5p, hsa-miR-6873-3p, hsa-miR-186-5p, hsa-miR-7-2-3p, hsa-miR-4763-3p, hsa-miR-141-3p, hsa-miR-877-3p, hsa-miR-6868-3p, hsa-miR-7977, hsa-miR-590-3p, hsa-miR-93-5p, hsa-miR-193a-3p, hsa-miR-4784, hsa-miR-1281,
hsa-miR-548c-3p, hsa-miR-491-5p, hsa-miR-6165, hsa-miR-6799-5p, hsa-miR-4747-5p, hsa-miR-3690, hsa-miR-4433a-5p, hsa-miR-196b-5p, hsa-miR-1237-3p, hsa-miR-103a-3p, hsa-miR-6752-5p, hsa-miR-1277-5p, hsa-miR-6876-5p, hsa-miR-4739, hsa-miR-6778-3p, hsa-miR-3672, hsa-miR-4463, hsa-miR-340-3p, hsa-miR-3150b-3p, hsa-miR-1260a, hsa-miR-193b-3p, hsa-miR-6757-3p, hsa-miR-676-5p, hsa-miR-6721-5p, hsa-miR-4695-5p,
hsa-miR-147a, hsa-miR-150-5p, hsa-miR-16-5p, hsa-miR-181d-5p, hsa-miR-3154, hsa-miR-4266, hsa-miR-651-3p, hsa-miR-4728-5p, hsa-miR-195-5p, hsa-miR-4632-5p, hsa-miR-6720-5p, hsa-miR-3173-3p, hsa-miR-4524b-3p, hsa-miR-466, hsa-miR-4789-5p, hsa-miR-3148, hsa-miR-423-3p, hsa-miR-26a-5p, hsa-miR-4789-3p, hsa-miR-92b-3p, hsa-miR-181d-3p, hsa-miR-506-3p, hsa-miR-4664-5p, hsa-miR-4775, hsa-miR-7159-5p,
hsa-miR-376a-3p, hsa-miR-330-3p, hsa-miR-449b-3p, hsa-miR-505-3p, hsa-miR-6515-3p, hsa-miR-1207-5p, hsa-miR-6770-5p, hsa-miR-4494, hsa-miR-4323, hsa-miR-186-3p, hsa-miR-365a-3p, hsa-miR-4516, hsa-miR-6818-5p, hsa-miR-208a-3p, hsa-miR-1224-3p, hsa-miR-4530, hsa-miR-6134, hsa-miR-4731-5p, hsa-miR-7110-3p, hsa-miR-3926
